Disease: congenital generalized lipodystrophy type 2
Species: Mus musculus
Database: Rat Genome Database disease ontology annotations
Description: A congenital generalized lipodystrophy that has material basis in an autosomal recessive mutation of BSCL2 on chromosome 11q12.3.
Identifier: DOID:0111136
Synonyms: Berardinelli-Seip congenital lipodystrophy type 2; Berardinelli-Seip syndrome; Berardinelli-Seip syndrome type 2; Brunzell syndrome BSCL2-related; CGL2; total lipodystrophy and acromegaloid gigantism
Parent terms: is a congenital generalized lipodystrophy
Evidence codes: IAGP association of genotype and phenotype; ISO sequence orthology

Genes annotated directly (3):
- Actl6b (actin-like 6B): ISO from ClinVar PMID:25741868
- Bscl2 (BSCL2 lipid droplet biogenesis associated, seipin): IAGP from MouseDO; ISO from OMIM
- Pparg (peroxisome proliferator activated receptor gamma): IAGP from MouseDO
